Organism: Homo sapiens
Source: ChEA3 tissue library, hematopoietic
Content: genes co-expressed with the factor in samples of this tissue

Co-expressed genes (300):
RP5-1100E15.4, RP11-645C24.4, CYCSP33, AF038458.4, MADCAM1, KRT18P43, KRT18P10, REG1B, UGT1A6, ARIH2P1, TPTE2P4, MAP1LC3BP1, EPHA1, TPT1P14, ROBO4, GP6, PPARGC1B, POLD2P1, CYCSP51, CYCSP26, KRT18P29, SHISAL2B, EFL1P1, VWA5A, KRT18P34,
KRT18P38, RP11-98L12.2, CCT7P2, RP4-591B8.2, RP11-142C4.5, CYCSP34, SPAG1, GNG5P3, PABPC1P3, PRPSAP2, RP11-259G18.1, LA16C-360H6.2, ZC3H7A, CYP7A1, NFIB, RP11-63E16.1, CPNE8, RNLS, AC096949.1, LRRC8B, RP11-693N9.2, USP2, SH3BP4, MED15, SPATA2L,
HNRNPA1P32, RP11-1036F1.1, AC006026.9, PPIAL4F, PARD3, RP11-345K20.2, TGFB1I1, RPL23AP91, RP11-539G18.1, PMS2P10, CREBL2, KRT18, ANAPC16, ALDH6A1, NFAT5, SNAP23, EPM2AIP1, FZD7, COX6CP7, RAB1A, RHEBL1, CA5BP1, KRT18P11, AL135787.1, NKIRAS1,
RP11-471B18.1, GOLIM4, RP11-11C20.1, SH3BGRL, CYCSP39, SLC9A9, CH17-270A2.2, CA11, AC097374.2, ABCE1, CNPPD1, RNF214, NIPA1, PSMC1P3, HNRNPCL1, DDX19B, HNRNPA1P46, AIF1L, AC145212.1, RPS3AP24, SNX1, RP11-331F4.1, PMS2P5, TRAPPC2B, RAD21,
OSGEP, ZNF770, ATOH7, TMED5, MRPS18B, BIVM-ERCC5, SAMD15, RP11-525G12.1, RPP38, ERI1, PRR29, RBMS1, CTDSP2, MRPL38, RP5-837M10.1, COX6CP10, DLG1, PLRG1, RP11-278L15.6, ACTG1P23, DNAAF2, MYL11, IGHJ2, CDC23, ARHGAP1,
DUS2, ATG101, SRP14, KLB, IGHJ2P, SNX33, TMEM92, RP11-529K1.3, HPS3, IGHJ3, KIF25, AC087392.1, DDX24, AC019129.1, VCF2, C1orf56, TRAK1, RPL35AP31, RP11-163E9.1, DUSP7, POLR3C, AC138645.2, SLC25A14, NOG, HNRNPA1P21,
AC021016.7, NPM1P38, ANKRD54, GP5, AC016753.1, MFN2, WASF2, CCT6B, NDUFB5P1, PAFAH1B2, OR8B5P, FABP7, TPTE2P5, DIP2B, PCBD1, PRDX1, PINX1, EBAG9, PTBP2, WT1, WNT7A, GSDMC, CASP4, JAK3, HOXB5,
WARS2, RCC1, EFCC1, HSPD1P7, RBM3, AC007679.1, NDUFS2, RIDA, HOXB6, RP11-193H5.2, USP50, SLC16A4, SERTAD3, TLCD5, RPL17P50, AKIP1, TIFA, METTL5, EEF1AKMT1, VPS35P1, DHX9P1, TM4SF1, HAPLN3, HM13, CTA-242H14.1,
HSPA13, PTPRA, CYB561, GNPTG, HOXB4, RP11-291H24.1, CLNS1A, AC093698.1, RPL7P7, RAI1, ZNF812P, SNRPCP10, GAPDHP25, AP000354.2, RPL7P50, NUP153, PPP1CB, MED30, PGBDF, LANCL2, FTLP10, TRMT1, BRD3, CTD-2312P21.1, RPL7P52,
AGL, RP11-676F20.2, SCYL1, TOR1AIP2, DNAJC1, ATOSA, DNAJB14, CMC4, MRPL48, PPP2R5E, SLC10A3, LETMD1, FGF9, PRP4K, FOXI3, SLC25A35, NBAS, RPS6KA1, PLEKHG7, SARAF, PRDX6, ANKRD50, RP1-72A23.3, CARMIL1, ZNF823,
CASS4, WDR20, TC2N, AC241377.1, NR2E1, ARHGDIB, ADRA2A, ZNF564, EIF4A1P4, RPL23AP59, EEF1A1P20, MTCP1, WTAP, RP11-1G11.2, RPL23AP19, RP11-690D19.1, TOM1L2, EEF1A1P31, RIN2, ZNF674, PROSER2, ZNF474, ALG1L1P, HSD17B13, CTD-2192J16.20,
MAD1L1, RP11-190G13.4, KLHL35, DEFB113, GUSBP3, GAPDHP69, LAMTOR3, CSNK1A1, DRC7, TSC22D1, SLC39A10, ZNF774, FAM229B, ATP5F1CP1, DNPH1, TEDC1, MRPS21, RNF19A, TMEM80, MTHFSD, CD109, RPSAP44, RPL5P28, RP11-390M11.1, RNF215

Transcription factor: DMRTA1 (DMRT like family A1)
